Compounds and their targets, DrugCentral
Organism: Pyrococcus horikoshii

aspartic acid: Glutamate transporter homolog (O59010; pKd 9; transporter)
